Organism: Homo sapiens
Source: Harmonizome dataset Rummagene Transcription Factor Associations 2026
Set type: transcription factor
Association: gene-transcription factor associations from automated text-mining of biomedical literature
Measurement: association by text-mining

Genes (20):
ZSWIM2 ZSCAN4 ZNF98 ZNF727 ZYG11A ZNF732 ZPBP ZPBP2 ZP1 ZNF99 ZNF888 ZNF716 ZNF804A ZNF829 ZSCAN1 ZSCAN5B ZSCAN23 ZNF831 ZNF835 ZNF705G

Gene list: PMC7616986-EMS181817-supplement-Supplemenatry_tables.pdf-774-ZNF705A_ZNF705A
Study: PMC7616986
